Organism: Homo sapiens
Source: miEAA, miRWalk GO mature

microRNAs (14):
- hsa-let-7e-5p
- hsa-miR-423-5p
- hsa-miR-148a-3p
- hsa-miR-34a-5p
- hsa-miR-186-5p
- hsa-miR-183-5p
- hsa-miR-30a-5p
- hsa-miR-423-3p
- hsa-miR-193b-3p
- hsa-miR-149-5p
- hsa-miR-130b-3p
- hsa-miR-26b-5p
- hsa-miR-92a-3p
- hsa-miR-128-3p

microRNA set: GO0060628 regulation of er to golgi vesicle mediated transport
